Organism: Drosophila melanogaster
Source: FlyBase phenotype annotations (phenotypic class, or the anatomical structure affected)

Genes whose perturbation gives this phenotype (1):
- insc (inscuteable): insc<8> PMID:9347916

Further genes annotated to more specific terms (2):
rho, LanA

Phenotype: abdominal 5 ventral oblique muscle cell
Any muscle cell (FBbt:00005074) that is part of some abdominal 5 ventral oblique muscle (FBbt:00058645).
Identifier: FBbt:00000836
Synonyms: A5 VO cell
Parent terms: is a A1-7 ventral oblique muscle cell; is a abdominal 5 oblique muscle cell; part of abdominal 5 ventral oblique muscle
Child terms with annotated genes: muscle cell of abdominal 5 ventral oblique muscle 1 (2); muscle cell of abdominal 5 ventral oblique muscle 2 (2); muscle cell of abdominal 5 ventral oblique muscle 3 (1); muscle cell of abdominal 5 ventral oblique muscle 6 (1)
